Set: 2-(4-morpholinyl)-8-phenyl-4H-1-benzopyran-4-one
Species: Homo sapiens
Database: Harmonizome dataset CTD Gene-Chemical Interactions
Link: http://ctdbase.org/detail.go?type=chem&acc=C085911
Set type: chemical
Association: gene-chemical associations by manual literature curation
Measurement: association by literature curation

Genes (265):
AHR, PARK7, NOTCH1, ADRA1A, LGALS3, MMP13, HSPB8, ANGPT1, GJB1, NTF4, PPARG, MT2A, F11R, HRAS, ETS1, RPS6KB1, APP, COX4I1, TNFSF11, CCND1, EIF4G2, RELN, NOS3, CDH2, LHB,
TERT, FAS, MAPK1, IL4, BIRC3, ARG2, GSK3A, TNFSF10, TYR, CYCS, HMOX1, MAP3K1, PRKCZ, PDX1, NFKBIA, CLDN2, PTPN11, PPARGC1A, TIMP1, DDIT3, MMP14, HNF1A, BAD, STAT3, FGF7,
AGER, TGIF1, EIF4E, ERBB3, SOCS3, EEF1A2, CTNNB1, CASP8, ERBB2, HSF1, STMN1, ADIPOQ, IGF2, BDNF, CHRNA7, CHRNB2, NUP88, CASP3, NTF3, NRG1, GABPA, VEGFA, CASP10, BID, SREBF1,
NQO1, PDGFB, DGKD, ITGAM, PTGS2, AKT1, MMP2, RELA, CASP9, NOS2, TGFB1, NFE2L2, ABCC5, AKT1S1, CSF2, FOSL1, OCLN, BIRC5, CCL2, E2F1, MALT1, MCL1, BIRC2, TGM2, DEFA1,
RB1, AQP3, CSF1, GRN, IGFBP3, LHCGR, LPL, CCN1, SLC2A1, ITGA5, FOXO3, TF, INS, ATF6, IFNG, PMAIP1, KIT, CREB1, APLN, CCND2, TIMP2, SIRPA, HSPA1B, ATM, SPP1,
PRKCD, SP1, UQCRC1, ABCB1, POU5F1, AR, CA9, FSHB, CCNE1, ABCG2, REL, TNFRSF10B, TP53, CXCL8, BCL2, JUN, IGF1, EIF4EBP1, FOXO1, CCNA2, TYRP1, MT3, TNFRSF10A, GCLM, PARP1,
CASP5, H3-4, CFTR, BCR, NTS, MAP2K1, SLC2A5, PIK3CB, ITGB3, DCT, PIK3CD, NANOG, PHB1, MAPK10, CDX2, FGF1, CALCA, STS, MITF, SFTPC, DPP3, PDCD4, RBL1, CASP2, HSPA5,
PIN1, KLK3, MAPK8, AKR1B10, MTOR, IAPP, NGF, CCL11, CDH1, CTF1, PDK1, CASP7, GCLC, BTC, IL1B, CDKN1A, AKR1C3, EIF4G1, EPO, PCNA, TNF, IL6, CYP1B1, BAX, PTEN,
SOX2, DDIT4, PPP1R1B, CAT, SQSTM1, ITGB2, XIAP, MTR, EGFR, CD38, EDN1, RPS6, PTK2, NUP153, SCD, CCND3, NFKB1, EGF, MMP12, SLC1A2, MMP1, EIF4B, GSTP1, CFLAR, SLC5A5,
AURKB, CYP19A1, FGF2, TRPV1, MMP9, MYCN, IL2, HIF1A, IKBKB, KLF4, ITGAV, RAP1A, CDKN1B, GPER1, TXN, TFAM, NDUFB8, PIK3CG, IRS2, CHUK, MAPK9, SLC1A1, RAD23B, BBC3, MAPK3,
SOD2, AGT, GSK3B, BCL2L11, PIK3CA, BCL2L1, NRF1, CTSB, LEP, ESR1, SNAI1, ABL1, RAF1, CASP6, TNFAIP3
